Organism: Saccharomyces cerevisiae
Source: YeastEnrichr library PPI Hubs BioGRID 2018
Set type: interaction partners of the named gene

Genes (58):
- ADO1 (adenosine kinase)
- AIP5 (Aip5p)
- ALD5 (aldehyde dehydrogenase (NAD(P)(+)) ALD5)
- ARC1 (Arc1p)
- ARC18 (Arc18p)
- ARF2 (Arf family GTPase ARF2)
- ARO1 (pentafunctional protein ARO1p)
- ATP2 (F1F0 ATP synthase subunit beta)
- CCR4 (CCR4-NOT core exoribonuclease subunit CCR4)
- CDC48 (AAA family ATPase CDC48)
- CIN5 (Cin5p)
- DHH1 (DExD/H-box ATP-dependent RNA helicase DHH1)
- DLD3 (D-lactate dehydrogenase)
- DPS1 (aspartate--tRNA ligase DPS1)
- EAP1 (Eap1p)
- EFT1 (elongation factor 2)
- ENO1 (phosphopyruvate hydratase ENO1)
- EXO70 (GTP-Rho binding exocyst subunit EXO70)
- GCD11 (translation initiation factor eIF2 subunit gamma)
- HHF1 (histone H4)
- HHF2 (histone H4)
- HOM2 (aspartate-semialdehyde dehydrogenase)
- HSC82 (Hsp90 family chaperone HSC82)
- HTA1 (histone H2A)
- ILV5 (ketol-acid reductoisomerase)
- ISW1 (chromatin-remodeling ATPase ISW1)
- LEU1 (3-isopropylmalate dehydratase LEU1)
- LSM2 (Sm-like protein LSM2)
- NAB2 (mRNA-binding protein NAB2)
- NFI1 (SUMO ligase NFI1)
- NFS1 (cysteine desulfurase)
- NOP1 (rRNA methyltransferase NOP1)
- NOP2 (rRNA (cytosine-C5-)-methyltransferase NOP2)
- NSR1 (Nsr1p)
- PAN1 (actin cytoskeleton-regulatory complex protein PAN1)
- PAT1 (deadenylation-dependent mRNA-decapping factor PAT1)
- PFK2 (6-phosphofructokinase subunit beta)
- PRP43 (DEAH-box ATP-dependent RNA helicase PRP43)
- PUF3 (mRNA-binding protein PUF3)
- RPA190 (DNA-directed RNA polymerase I core subunit RPA190)
- RPL13A (60S ribosomal protein eL13 RPL13A)
- RPL13B (60S ribosomal protein eL13 RPL13B)
- RPL36A (60S ribosomal protein eL36 RPL36A)
- RPS23A (40S ribosomal protein uS12 RPS23A)
- RRP5 (Rrp5p)
- RVB1 (RuvB family ATP-dependent DNA helicase pontin)
- SHM2 (glycine hydroxymethyltransferase SHM2)
- SIZ1 (SUMO ligase SIZ1)
- SMT3 (SUMO family protein SMT3)
- SSD1 (mRNA-binding translational repressor SSD1)
- SUP35 (translation termination factor GTPase eRF3)
- TIF4632 (translation initiation factor eIF4G)
- TSL1 (trehalose 6-phosphate synthase/phosphatase complex subunit)
- UBI4 (ubiquitin)
- URA2 (bifunctional carbamoylphosphate synthetase/aspartate transcarbamylase)
- VMA2 (H(+)-transporting V1 sector ATPase subunit B)
- YDJ1 (type I HSP40 co-chaperone YDJ1)
- YHR020W (proline--tRNA ligase)

Set: IRC20
